# congenital amegakaryocytic thrombocytopenia 2

Organism: Rattus norvegicus
Source: Alliance of Genome Resources disease annotations
Evidence codes: IEA electronic annotation

A thrombocytopenia characterized by thrombocytopenia with progression to pancytopenia, aplastic anemia, and bone marrow failure that has material basis in homozygous mutation in the THPO gene on chromosome 3q27.

Associated genes (1):
- Thpol1 (thrombopoietin like 1): implicated via orthology, IEA based on THPO (Hsa)

Identifier: DOID:0061002
Synonyms: CAMT2
Parent terms: is a congenital amegakaryocytic thrombocytopenia
